GO term: positive regulation of neurofibrillary tangle assembly
Species: Sus scrofa
Database: Gene Ontology annotations
Description: Any process that activates or increases the frequency, rate or extent of neurofibrillary tangle assembly.
Identifier: GO:1902998
Synonyms: positive regulation of neurofibrillary tangle formation; up regulation of neurofibrillary tangle assembly; up regulation of neurofibrillary tangle formation; up-regulation of neurofibrillary tangle assembly; up-regulation of neurofibrillary tangle formation; upregulation of neurofibrillary tangle assembly
Parent terms: is a positive regulation of inclusion body assembly; is a regulation of neurofibrillary tangle assembly
Regulates: positively regulates neurofibrillary tangle assembly
Aspect: biological process
Evidence codes: IEA electronic annotation

Genes annotated directly (1):
- CLU (clusterin): involved in, IEA
